PD181306
Homo sapiens, Probes & Drugs

Targets (4):
- CA5A (carbonic anhydrase 5A): biochemical pActivity 6.8
- CA2 (carbonic anhydrase 2): biochemical pActivity 6.25
- CA1 (carbonic anhydrase 1): biochemical pActivity 5.96
- CA9 (carbonic anhydrase 9): biochemical pActivity 5.83
